Organism: Drosophila melanogaster
Source: Alliance of Genome Resources curated wild-type expression

Genes expressed here (1):
- fru (fruitless): (adult stage, in situ reporter) PMID:20832311

Structure: adult fruitless aIP-d (female) neuron
Adult female fruitless neuron with its soma in the lateral part of the central brain and ipsilateral arborization (Cachero et al., 2010). There is one of these cells per hemisphere (Cachero et al., 2010).
Identifier: FBbt:00110437
Synonyms: female aIP-d neuron
Parent terms: is a adult fruitless aIP-d neuron; part of female organism
